# maintenance of presynaptic active zone structure

Organism: Rattus norvegicus
Source: Gene Ontology annotations
Aspect: biological process
Evidence codes: IBA biological aspect of ancestor; IEA electronic annotation; ISO sequence orthology

A process which maintains the organization and the arrangement of proteins at the active zone to ensure the fusion and docking of vesicles and the release of neurotransmitters.

Genes annotated directly (3):
- Rab3a (RAB3A, member RAS oncogene family): acts upstream of or within, ISO
- Erc2 (ELKS/RAB6-interacting/CAST family member 2): involved in, IBA
- Erc1 (ELKS/RAB6-interacting/CAST family member 1): involved in, IBA

Genes annotated directly: involved in, IEA (7):
Pclo, Ctbp2, Rims1, Bsn, Rims2, Rims3, Rimbp2

Identifier: GO:0048790
Synonyms: maintenance of pre-synaptic active zone structure
Parent terms: is a maintenance of synapse structure; is a presynaptic active zone organization
